# autosomal dominant intellectual developmental disorder 47

Organism: Xenopus laevis
Source: Alliance of Genome Resources disease annotations
Evidence codes: IEA electronic annotation

An autosomal dominant intellectual developmental disorder that has material basis in heterozygous mutation in the STAG1 gene on chromosome 3q22.

Associated genes (2):
- stag1.S (STAG1 cohesin complex component S homeolog): implicated via orthology, IEA based on STAG1 (Hsa)
- stag1.L (STAG1 cohesin complex component L homeolog): implicated via orthology, IEA based on STAG1 (Hsa)

Identifier: DOID:0080238
Synonyms: autosomal dominant mental retardation 47; INTELLECTUAL DISABILITY, AUTOSOMAL DOMINANT 47; MRD47; STAG1-RELATED CONDITION
Parent terms: is a autosomal dominant intellectual developmental disorder
